# TYSND1 cleaves peroxisomal proteins

Organism: Homo sapiens
Source: Harmonizome dataset Reactome Pathways 2024
Set type: pathway
Association: protein-pathway associations from curated pathways
Measurement: association by literature curation

Genes (7):
HSD17B4, TYSND1, ACAA1, SCP2, PHYH, AGPS, ACOX1

Link: https://reactome.org/PathwayBrowser/#/R-HSA-9033500
